Organism: Homo sapiens
Source: Harmonizome dataset TargetScan Predicted Nonconserved microRNA Targets
Set type: microRNA
Association: target gene-microRNA associations predicted using nonconserved miRNA seed sequences
Measurement: association by computational motif search

Genes (372):
SIRT5, CPT1A, WNT8B, SLC22A23, PTAFR, SPRED2, FAHD1, VSIG10L, NTSR2, VPS37B, GATD3, MYLK2, ABHD6, PITPNB, PLA2G4E, CCDC185, SEC31B, TANC1, SLC11A1, ALDH4A1, C2CD2, SUCLA2, BMP1, IGF2BP2, ZNF521,
LGI4, TMEM212, HLA-DQB1, TUFT1, CHST6, ANXA13, KRT3, APBA2, SEPTIN3, TMEM198, PHETA2, NME9, RNPS1, FRMD1, EMILIN3, NSUN5, ZNF461, CHST15, STON1, ANKS1A, STIMATE, SLITRK1, SLC7A1, GPAT4, MOV10L1,
HNF1A, CDC42BPB, SMG6, POLR1G, DNAAF5, DTX1, PLXND1, SPECC1, NAV1, KIFC2, LHX6, ANKRD16, NUTM2G, DIDO1, TRAF7, MAP2K7, CEBPD, ZNF561, NFIC, TBC1D16, DEGS2, CABLES2, FBXW8, PAX3, KIAA0930,
GALNT16, MAVS, LRRC46, PRPF4, THRAP3, ARHGEF7, UBAC2, ADGRL1, DUSP8, CCDC184, NKX2-5, PAK3, NR5A1, ING4, NFASC, ASCC1, MAPKAPK3, ACACA, ARHGDIA, RAI1, CELSR2, PRR18, B3GALT6, RAPGEF5, CENPO,
PDGFRB, RPS6KA2, CIT, ERVV-2, HCFC1, USP20, TRPM7, NDUFB4, GPR156, GJA3, CD209, YRDC, PRRC2B, RFX2, ZNF280B, C1orf159, SYT7, LRRC27, ANKS1B, MTHFSD, ZNF652, GRIK5, CPTP, KLHL22, MRGPRF,
DMWD, VIPR1, GLIS2, GPT2, PRXL2B, RBM48, GRIA4, TMED10, UBL4B, FSHB, THUMPD1, GRB10, RASL10A, CKAP4, CA4, NCAPH2, FAM167A, C10orf53, MLIP, IFT22, NETO2, TTR, ANO6, CD300LF, SLC26A1,
DOCK8-AS1, MED1, HMX1, PSMF1, HEATR6, TSTD2, FAM193B, TTLL4, ZXDC, A2ML1, IGSF10, FZD2, HECTD2, FCRL1, CPM, CDK1, MOB3C, ARHGAP39, TK2, ZNF710, WSCD2, MMP2, PLB1, IL5, SLC39A8,
PTK6, AOPEP, PGAP2, NFIB, DNALI1, MYO1A, PPFIA1, OXCT1, LVRN, SMCO1, NR6A1, PLCL2, POGLUT3, PHKB, IL3RA, TMEM139, ERCC2, PFKFB3, KRTCAP3, PFKM, TRAF3, PITPNA, EGF, FURIN, SERINC3,
RBM19, THOC5, MUS81, IL1RAP, FSCB, BBS12, CCDC141, SS18, CCDC69, S1PR4, CBX5, CLIP2, ARF1, RANGAP1, SHANK3, PDGFA, WWTR1, NPTX2, BTBD1, G3BP1, HTRA4, ALCAM, MICU1, ZMYM6, CHST3,
RAB1A, MCM6, SDHC, ZNF318, ZNF480, S1PR5, SAP30BP, CD3D, RIPK1, PLCE1, HNRNPF, ICA1, OGFOD2, PCGF6, DCK, KPNA5, UBOX5, C1orf122, ELOC, UNKL, PAPOLG, ABO, GGPS1, PTPRB, HSD17B14,
KDM5C, IFIT2, SCRN3, RASA3, TMCO1, CARD17P, PRPF40B, LAIR1, PRRX1, TCTN3, PNKD, DDHD1, PLCG1, ZNF644, UBALD1, CHGB, RUNX2, TRIM14, NCKAP5L, ENDOU, PGP, C16orf46, CREB3L3, ATCAY, USP46,
SCRT1, SYT6, SEC14L1, EHMT2, FAM149B1, KIN, MAGEB1, ZNF19, CCDC9, ZNF202, MYCT1, IL6R, GAL3ST4, TMEM143, SP100, KCNK1, PTTG1IP, TUBB6, GSG1, MASP1, ESPN, CIROZ, ODF2L, RHOJ, ZNF507,
GALC, CDKN2A, LY6K, TNFSF10, TECRL, STX16, MCTP2, UBE2Q2, MYBL1, SPTB, OGDHL, UHMK1, GSDMB, ZNF827, PPP1R14D, NEBL, RNF170, PDE6B, F8A1, SMIM8, LCP1, C11orf21, AP5M1, HECW2, ART5,
LINGO2, PRRC2C, NELFB, ODC1, GDF6, TLCD3A, PAX5, FAM174C, ATP2C2, HPCAL1, TRIM52, APLF, ALOX12, TPPP2, GADD45A, ZNF660, GPN1, MIEF1, DCX, TMEM91, PRAME, FRAT1, ORAI3, LRATD2, CAMKK2,
NKPD1, ELOF1, FCHO2, CREG2, SUDS3, YIPF5, DRC7, ELOVL7, CDC42EP4, HPGDS, PBLD, SLC9A9, MVB12B, PPFIA4, SLC60A1, CCDC6, CUX1, STIL, SLC14A1, AWAT2, TMPRSS4, PHYH

Gene list: hsa-miR-604
microRNA 604. microRNAs (miRNAs) are short (20-24 nt) non-coding RNAs that are involved in post-transcriptional regulation of gene expression in multicellular organisms by affecting both the stability and translation of mRNAs. miRNAs are transcribed by RNA polymerase II as part of capped and polyadenylated primary transcripts (pri-miRNAs) that can be either protein-coding or non-coding. The primary transcript is cleaved by the Drosha ribonuclease III enzyme to produce an approximately 70-nt stem-loop precursor miRNA (pre-miRNA), which is further cleaved by the cytoplasmic Dicer ribonuclease to generate the mature miRNA and antisense miRNA star (miRNA*) products. The mature miRNA is incorporated into a RNA-induced silencing complex (RISC), which recognizes target mRNAs through imperfect base pairing with the miRNA and most commonly results in translational inhibition or destabilization of the target mRNA. The RefSeq represents the predicted microRNA stem-loop. [provided by RefSeq, Sep 2009] (NCBI Entrez Gene Database, 693189)
Link: http://www.targetscan.org/cgi-bin/targetscan/vert_70/targetscan.cgi?mirg=hsa-miR-604
